Organism: Homo sapiens
Source: miEAA, miRWalk GO mature

microRNAs (17):
- hsa-miR-1-3p
- hsa-miR-101-3p
- hsa-miR-124-3p
- hsa-miR-125b-5p
- hsa-miR-133a-3p
- hsa-miR-149-5p
- hsa-miR-192-5p
- hsa-miR-204-5p
- hsa-miR-215-5p
- hsa-miR-29c-3p
- hsa-miR-30a-5p
- hsa-miR-30d-5p
- hsa-miR-335-5p
- hsa-miR-615-3p
- hsa-miR-744-5p
- hsa-miR-9-5p
- hsa-miR-92b-3p

microRNA set: GO0001527 microfibril
